Meier-Gorlin syndrome
Caenorhabditis elegans, Alliance of Genome Resources disease annotations

A syndrome that is characterized by bilateral underdevelopment of the external ear, short stature, absent or underdeveloped patellae and severe prenatal and postnatal growth retardation.

Identifier: DOID:0060306
Synonyms: ear, patella, short stature syndrome; EPS; microtia, absent patellae, micrognathia syndrome
Parent terms: is a syndrome; is a Congenital Microtia; is a Micrognathism; is a Growth Disorders
Child terms with annotated genes: Meier-Gorlin syndrome 9 (1); Meier-Gorlin syndrome 10 (1); Meier-Gorlin syndrome 8 (1); Meier-Gorlin syndrome 1 (1); Meier-Gorlin syndrome 4 (1); Meier-Gorlin syndrome 5 (1); Meier-Gorlin syndrome 7 (1)
Evidence codes: IEA electronic annotation

Associated genes (7):
- mcm-5 (DNA replication licensing factor mcm-5): implicated via orthology, IEA based on MCM5 (Sce)
- tig-2 (TGF-beta family profile domain-containing protein): implicated via orthology, IEA based on Bmp5 (Mmu)
- orc-1 (Origin recognition complex subunit 1): implicated via orthology, IEA based on ORC1 (Sce)
- evl-18 (Cell division control protein 45 homolog): implicated via orthology, IEA based on CDC45 (Sce)
- psf-3 (DNA replication complex GINS protein PSF3): implicated via orthology, IEA based on PSF3 (Sce)
- dbl-1 (Protein dbl-1): implicated via orthology, IEA based on Bmp5 (Mmu)
- cdc-6 (Cell division control protein): implicated via orthology, IEA based on cdc6 (Dre)

Further genes annotated to more specific terms (2):
- dnsn-1 (Downstream Neighbor of SoN homolog)
- cdt-1 (CDT1 Geminin-binding domain-containing protein)
